Gene set: regulation of chromatin silencing (GO:0031935)
Species: Danio rerio
Database: FishEnrichr library GO Biological Process GeneRIF
Set type: genes linked to the term through PubMed papers that mention both

Genes (9):
rnf2, mkxa, myod1, rest, cxcl8a, lbr, kdm2aa, kdm7aa, hoxc9a
